Gallbladder Disease 1
Xenopus laevis, Alliance of Genome Resources disease annotations

Identifier: DOID:9004618
Synonyms: CHOLELITHIASIS, LOW PHOSPHOLIPID-ASSOCIATED; GBD1; LPAC
Parent terms: is a gallbladder disease; is a Gallstones
Evidence codes: IEA electronic annotation

Associated genes (1):
- pot1.L (protection of telomeres 1 L homeolog): marker via orthology, IEA based on POT1 (Hsa)
